# muscle cell of metathoracic lateral longitudinal muscle 1

Organism: Drosophila melanogaster
Source: Alliance of Genome Resources curated wild-type expression

Any muscle cell (FBbt:00005074) that is part of some metathoracic lateral longitudinal muscle 1 (FBbt:00058413).

Genes expressed here (3):
- Kr (Kruppel): (embryonic stage 15, immunohistochemistry) PMID:22200594; (embryonic stage 11, immunohistochemistry) PMID:22200594
- nau (nautilus): (embryonic stage 11, immunohistochemistry) PMID:22200594
- kn (knot): (embryonic stage 11, immunohistochemistry) PMID:22200594; (embryonic stage 11, in situ reporter) PMID:22200594

Identifier: FBbt:00000582
Synonyms: metathoracic pleural longitudinal muscle cell; T3 LL1 cell; T3 pl1 cell
Parent terms: is a muscle cell of lateral longitudinal muscle 1; is a metathoracic longitudinal muscle cell; part of metathoracic lateral longitudinal muscle 1
